Set: Metaphyseal Sclerosis
Species: Homo sapiens
Database: Harmonizome dataset DisGeNET Gene-Phenotype Associations
Description: Abnormally increased density of metaphyseal bone. (Human Phenotype Ontology, HP_0004979)
Link: https://www.disgenet.org/browser/0/1/0/C3552526
Set type: phenotype
Association: gene-phenotype associations curated from genetic association studies
Measurement: genetic association by data aggregation from genome-wide association and other genetic association studies

Genes (7):
DNAJC21, CENPE, CTC1, MMP13, SBDS, ACP5, SRP54
